Organism: Macaca mulatta
Source: Gene Ontology annotations
Aspect: molecular function
Evidence codes: IEA electronic annotation

Genes annotated directly (1):
- FASN (fatty acid synthase): enables, IEA

GO term: phosphopantetheine binding
Binding to phosphopantetheine, the vitamin pantetheine 4'-(dihydrogen phosphate).
Identifier: GO:0031177
Parent terms: is a vitamin binding; is a anion binding; is a modified amino acid binding; is a sulfur compound binding
